Organism: Homo sapiens
Source: ChEA3 tissue library, lymphatic
Content: genes co-expressed with the factor in samples of this tissue

Co-expressed genes (300):
ZRANB2, TADA2A, GP5, TOPBP1, FAM216A, HMMR, CTC-559E9.6, CCDC34, SNHG28, NCBP2, ZNF367, OBSCN-AS1, ASPHD2, SUZ12, FAM227B, METTL16, PROB1, TAF1A, TRNT1, AC115617.2, ZNF816, HPS5, ZFP62, ZNF565, RP1-13D10.3,
LLPH, ENPP7P11, RP11-174O3.3, SLC16A6P1, ACTR2, GCNA, AC006978.6, OLIG1, AC112497.1, CCDC112, EXOSC9, UBQLN4P1, PPP3R1, ANGEL2, C11orf42, PPWD1, NUP43, ZSCAN2, IGLC5, CDKL4, CRISP3, TRIM69, RP11-172F4.2, RP11-460N20.7, RP11-1134I14.4,
BCRP2, NUTM2E, ITLN1, HNRNPKP4, CTD-2207O23.10, RP11-302B13.5, ABHD17AP4, RP11-446E9.1, BEND3P2, SIRPAP1, CTD-2555K7.3, ABRAXAS2, EGLN1P1, HNRNPCP3, RP11-350J20.9, RGPD4, POM121L8P, PROK1, S100A11P1, ICE2P2, RANBP6, KRT18P36, MTND4P22, RP11-486O13.3, BTNL8,
TAF4, PSMD7P1, C19orf73, USP12PY, KRT18P47, SH3GL1P2, WDR5B, CDC7, DHFR2, HS6ST1P1, BMS1P11, RP11-753B7.2, UBE2V1P2, TAS2R13, RPS4XP13, RP11-543P15.1, AC068044.1, RP11-355K23B.1, RP11-775J23.2, ANKMY2, SUCLG2P2, RP13-228J13.8, XPO1, COIL, RP11-488L18.4,
SP3P, ODF2, ACP4, RCCD1, AC105339.1, CMTM5, FAM111A, FANCD2OS, INTS6L, ZWILCH, RP11-356C4.6, SMN2, TRBV10-3, RP11-56M3.1, ADGRE3, CTD-2021A8.3, EED, CTD-3035D6.1, AP005901.1, ATP5MC2P4, CHRFAM7A, DLG2, GINS4, DHX36, ANP32A,
HNRNPA1P16, PCDHGB8P, KLHL27, RBM12B, APAF1, SET, MAPK13, TRMT5, CFAP119, NDST4, KCNH5, SAMD5, PNRC2, AC006014.7, SLC34A3, SEPTIN14, IRAK4, CTD-2014B16.2, BMS1P9, ACSM6, C2orf15, ABCD2, RPL12P11, ATG12, CEP250,
DSN1, RP11-56B16.1, DACH2, CHEK1, EME1, BLM, NPM1, WASHC2C, RP5-979D14.1, NOL11, ZNF137P, E2F8, TARDBP, PFAS, IL12A, HNRNPH1, ZBED5, CLEC4D, NFATC2IP, SIKE1, SLC6A17, DCAF17, RRN3P1, FASTKD1, TRIM52,
RP11-737O24.3, MRE11, DLK2, TOP1, HNRNPD, TARDBPP2, SUPT7L, ADAMTS7P4, RCC2, ALG10B, MYH3, NHLRC4, BANF1P3, IFI16, FERP1, HMGN4, ZSWIM9, KPNB1, APBB1IP, UTP23, TMX3, STT3B, ST20-MTHFS, CGGBP1, MTREX,
CEP44, MSL1, CEP57, TPTE2P6, GGNBP1, CHST2, PRPF38B, HNRNPA1, CARD11, SUV39H2, SNX16, RNF214, HNRNPA3, CENPUP2, PPT2-EGFL8, RP11-834C11.7, RP11-673D15.8, CHAF1A, HNRNPA2B1, NAT10, SFPQ, GOLGA8A, CTD-3148I10.9, RP11-390M11.1, CDC20B,
DDX12P, CAPZA1, GEN1, TVP23A, TIA1, RP11-75L1.2, RP11-51L5.5, TFCP2, CCDC14, MDC1, POLR1B, RBM5, GLS, NKX3-2, RP13-685P2.7, SEC14L4, C10orf105, ZBTB35, ZNF589, PCMTD2, ANAPC7, ZNF575, SLC37A2, AC006946.12, DZIP3,
POLR2D, SDAD1, TMEM161B, AC004951.5, AP4B1, SRSF10, AP000295.9, ZBTB1, CDK2, ZNF101, ATP6AP1L, AGGF1P1, NANOGNB, RP11-562I5.1, AL049794.1, TAP2, TMEM42, ZNF397, LARS1, AC083899.3, TTC41P, KLHL42, TMEM121, ADO, KLHL35,
TMEM87B, PTMA, GPR35, TRIM41, UNGP1, NUP107, HDAC3, SLC36A3, ZNF248, PTCD2, TRPM2, E2F3, DYNLT2, GCLC, TIAL1, SCN2B, RWDD4, SPINDOC, SMC4, TACC3, HOATZ, INTS3, NCR3LG1, VHL, THAP12

Transcription factor: JRKL (JRK like)
